Organism: Mus musculus
Source: miEAA, miRTarBase mature

microRNAs (6):
mmu-miR-362-3p, mmu-miR-467f, mmu-miR-669c-3p, mmu-miR-329-3p, mmu-miR-466q, mmu-miR-466f-3p

microRNA set: Gm13889
